Transcription factor: ZNF652 (zinc finger protein 652)
Species: Homo sapiens
Database: ChEA3 tissue library, urinary
Content: genes co-expressed with the factor in samples of this tissue

Co-expressed genes (300):
TTC39C ZNF333 SLC30A7 SLX4IP MTHFD2P1 GDPGP1 ZNF284 GPATCH2 RNASEH2B DCUN1D3 EFR3B LRRC37A GPR35 GPR85 PGBD4 BROX RP11-43P5.1 HLA-DQA1 RPGRIP1 BCDIN3D HMGN1P14 INTS6 PPM1N RP11-93O17.2 NHLRC2
TRIM38 FAM76A DCLRE1C RPS3AP46 UBTFL9 LMO3 ZNF66 MMACHC PDGFA RHD RREB1 LCOR ADNP TOX4 ZBTB37 RP11-350G24.2 MYOG CDKL1 GDAP2 RP11-124L9.1 SCUBE1 MGA PCNX2 ZNF688 SDC3
PPIL6 ABC7-42418200C9.1 KMT2C SERAC1 USP31 ZNF562 TNRC6B ASH1L ZNF100 SLC25A48 PCDHB1 DR1 ZNF587B ZNF81 SULT1A1 CELF4 SMG1 CYCSP35 NIFKP4 ZKSCAN1 ZNF264 ZNF638 RP11-823P9.3 NF1 EMP2
POLR2J2 TIAL1 OPRK1 OMG SPG11 RC3H1 RP11-1023L17.1 SFI1 ERCC4 GS1-124K5.2 GSTO2 ARID1B UBN2 BCAS3 LINS1 SYNRG SPDYE10 PSMD10P1 ZSWIM1 RSRC1 KANSL1 FGF8 GPLD1 ZNF292 WNT3
SIDT1 RABGAP1L VPS13B BPTF ZNF736 POU5F2 CELF5 TSHZ2 ELAVL3 USF3 ARID2 SFT2D2 ZNF611 RP11-124L9.2 ZNF460 SPDYE16 ZNF440 PIAS2 CD47 AVL9 ZNF277 LIMD1 RP11-274B21.1 GK5 AICDA
BNIP3P42 KRTAP5-4 REL VPS13D BRAF ZNF527 PTGIR MIR9-1HG ZNF780A SMG1P1 POU2F1 ZNF321P LPP ELK4 TET2 ZFYVE26 RAB11FIP1P1 SPATA31G1 ZNF586 DENND4A PLEKHM1P1 ZNF493 ATAD2B ZFP14 TOGARAM1
RP11-1023L17.2 CEP192 THADA MRTFB GS1-165B14.2 ZNF407 YRDCP1 MBD5 CCNDBP1 AC003989.4 ZNF354B USP34 ZNF546 KARS1P1 POC1B RAD51B PGAP1 ZNF320 TRIM13 DDI2 NPIPB4 ACOXL ZNF552 FRK SAMD12
SMG1P3 KIAA1328 ERVW-1 RWDD4P1 PPARGC1B CYP3A5 ZNF451 INTU FBXL4 MON2 RAB12 DDHD1 TULP4 AAK1 TIGD1 ZNF429 ARIH1 SENP2 ALMS1 ZNF268 CNDP1 RASEF METTL8 NOPCHAP1 LCLAT1
ALOX12P2 RICTOR SRGAP2B SPIDR HOOK3 BAG4 ANKMY1 ACSBG1 APOL4 B4GALNT2 FAM228B KNOP1P2 ZNF708 INO80D ZNF808 MCM9 SZT2 ST8SIA1 STK31 CFLAR ESR2 BMP2KL RP11-705C15.2 ZNF623 DIP2C-AS1
CFAP157 ARFGEF3 RP11-177N22.2 MSX1 FSIP2 CLASP2 ZNF417 SBNO1 DLEU1 ZNF814 ZNF37BP MKLN1 ZNF578 SENP5 GPATCH2L ATF7IP TAF1D IKZF3 MARK3P1 AC004386.4 BIRC6 RSKR AP004289.2 ICE2 TBR1
SMG1P4 CCR4 ZNF462 TTLL5 CPEB1 PEAK1 CDC42EP3P1 DGKH HELZ VPS13C PUS7L DDX18P5 RUFY2 ACTR3C RP11-188C12.2 WDR74 NAIP ZNF37A TRIM56 ZNF160 CCSER1 ZNF107 ZBED6 ZNF224 PTCH2
SPDYE2 PARP8 WDR7 SCAF11 ADGB ZNF430 SUZ12P1 MINAR2 SP1 AGO4 ATP9B ZNF439 ZNF551 VPS8 POFUT3 LONP2 HNRNPRP1 CNR2 SEC63P2 AP004289.1 JMJD7-PLA2G4B SCYL3 BAZ2B MLH3 RP1-37M3.8
